Disease: congenital secretory chloride diarrhea 1
Species: Danio rerio
Database: Alliance of Genome Resources disease annotations
Description: A secretory diarrhea characterized by excretion of large amounts of watery stool containing high levels of chloride, resulting in dehydration, hypokalemia, and metabolic alkalosis that has material basis in homozygous mutation in the SLC26A3 gene on chromosome 7q22-q31.
Identifier: DOID:0060296
Synonyms: congenital chloride diarrhea; congenital chloride diarrhea, Finnish type; congenital chloride diarrhoea Finnish type; congenital chloridorrhea; congenital secretory chloride diarrhoea 1; congenital secretory diarrhoea, chloride type
Parent terms: is a secretory diarrhea; is a autosomal recessive disease; is a congenital diarrhea; is a inherited metabolic disorder
Evidence codes: IEA electronic annotation

Associated genes (2):
- slc26a3.1 (solute carrier family 26 member 3): implicated via orthology, IEA based on SLC26A3 (Hsa), Slc26a3 (Mmu)
- slc26a3.2 (solute carrier family 26 member 3, tandem duplicate 2): implicated via orthology, IEA based on SLC26A3 (Hsa), Slc26a3 (Mmu)
